Cell type: Macrophage, Ovary
Species: Mus musculus
Database: CellMarker 2.0
Cell Ontology: CL:0000235
Papers: Mouse Ovarian Cancer Models Recapitulate the Human Tumor Microenvironment and Patient Response to Treatment. Cell reports 2020 (PMID 31940494)
Tissue: Ovary
Condition: normal

Marker genes (3):
- Ptprc (protein tyrosine phosphatase receptor type C): experiment (PMID 31940494)
- Itgam (integrin alpha M): experiment (PMID 31940494)
- Adgre1 (adhesion G protein-coupled receptor E1): reported as F4/80; experiment (PMID 31940494)
